Organism: Mus musculus
Source: Mouse Genome Informatics, Mammalian Phenotype annotations of single-gene genotypes

Genes whose perturbation gives this phenotype (12):
- Ccm2 (cerebral cavernous malformation 2): Ccm2<Gt(RRG051)Byg>/Ccm2<Gt(RRG051)Byg> PMID:19151727
- Cdh5 (cadherin 5): Cdh5<tm1.1Pec>/Cdh5<tm1.1Pec> PMID:10428027; Cdh5<tm1Pec>/Cdh5<tm1Pec> PMID:10428027; Cdh5<tm2Pec>/Cdh5<tm2Pec> PMID:10428027
- Crebbp (CREB binding protein): Crebbp<Gt(U-San)112Imeg>/Crebbp<Gt(U-San)112Imeg> PMID:9949198
- Mapk7 (mitogen-activated protein kinase 7): Mapk7<tm1Wnt>/Mapk7<tm1Wnt> PMID:12221099
- Med1 (mediator complex subunit 1): Med1<tm1Jkr>/Med1<tm1Jkr> PMID:11724781
- Mef2c (myocyte enhancer factor 2C): Mef2c<tm1Eno>/Mef2c<tm1Eno> PMID:9778514
- Plcg1 (phospholipase C, gamma 1): Plcg1<tm2Gcrp>/Plcg1<tm2Gcrp> PMID:11744703
- Ptk2 (PTK2 protein tyrosine kinase 2): Ptk2<tm1Imeg>/Ptk2<tm1Imeg> PMID:12595342
- Rasa3 (RAS p21 protein activator 3): Rasa3<tm1Shiw>/Rasa3<tm1Shiw> PMID:17179160
- Rasip1 (Ras interacting protein 1): Rasip1<tm1.1Oncl>/Rasip1<tm1.1Oncl> PMID:21396893
- Tie1 (tyrosine kinase with immunoglobulin-like and EGF-like domains 1): Tie1<tm1Sato>/Tie1<tm1Sato> PMID:9683559
- Wasf2 (WASP family, member 2): Wasf2<tm1Tta>/Wasf2<tm1Tta> PMID:12879075

Further genes annotated to more specific terms (19):
- Ecscr (endothelial cell surface expressed chemotaxis and apoptosis regulator)
- Pofut2 (protein O-fucosyltransferase 2)
- Tgfb1 (transforming growth factor, beta 1)
- Adamts7 (ADAM metallopeptidase with thrombospondin type 1 motif 7)
- Nostrin (nitric oxide synthase trafficker)
- Fgf2 (fibroblast growth factor 2)
- Cd151 (CD151 antigen)
- Hprt1 (hypoxanthine phosphoribosyltransferase 1)
- Gbx2 (gastrulation brain homeobox 2)
- Arhgef4 (Rho guanine nucleotide exchange factor 4)
- Atp2a2 (ATPase, Ca++ transporting, cardiac muscle, slow twitch 2)
- Map2k1 (mitogen-activated protein kinase kinase 1)
- Otulin (OTU deubiquitinase with linear linkage specificity)
- Vegfa (vascular endothelial growth factor A)
- Ptk2b (PTK2 protein tyrosine kinase 2 beta)
- Dock1 (dedicator of cytokinesis 1)
- Cd82 (CD82 antigen)
- Anxa1 (annexin A1)
- Plxnd1 (plexin D1)

Phenotype: abnormal vascular endothelial cell development
anomaly in the differentiation of the cells that line the vasculature
Identifier: MP:0003542
Parent terms: is a abnormal vascular development
Child terms with annotated genes: abnormal vascular endothelial cell differentiation (5); abnormal vascular endothelial cell migration (15)
